# oculocutaneous albinism type IB

Organism: Homo sapiens
Source: Rat Genome Database disease ontology annotations
Evidence codes: EXP inferred from experiment; IAGP association of genotype and phenotype

An oculocutaneous albinism that has material basis in an autosomal recessive hypomorphic mutation of TYR on chromosome 11q14.3 with retention of some residual protein activity.

Genes annotated directly (2):
- TYR (tyrosinase): EXP from CTD; IAGP from ClinVar; IAGP from OMIM; 16 more
- ZDHHC15 (zDHHC palmitoyltransferase 15): IAGP from ClinVar PMID:25741868

Identifier: DOID:0070095
Synonyms: albinism, yellow mutant type; OCA1B; oculocutaneous albinism type 1B; yellow albinism
Parent terms: is a digenic disease; is a Oculocutaneous Albinism Type I, Temperature-Sensitive
